Organism: Bos taurus
Source: Gene Ontology annotations
Aspect: biological process
Evidence codes: IBA biological aspect of ancestor; IEA electronic annotation; ISS sequence or structural similarity

Genes annotated directly (4):
- F2R (coagulation factor II thrombin receptor): involved in, ISS; IEA
- FGG (fibrinogen gamma chain): involved in, IEA
- HRH1 (histamine receptor H1): involved in, IEA
- HRH2 (histamine receptor H2): involved in, IEA

Genes annotated directly: involved in, IBA (7):
ADRA1D, AVP, AVPR1A, AVPR1B, AVPR2, OXTR, TBXA2R

Further genes annotated to more specific terms (1):
MYLK

GO term: positive regulation of vasoconstriction
Any process that activates or increases the frequency, rate or extent of vasoconstriction.
Identifier: GO:0045907
Synonyms: up regulation of vasoconstriction; up-regulation of vasoconstriction; upregulation of vasoconstriction
Parent terms: is a regulation of vasoconstriction; is a positive regulation of multicellular organismal process
Regulates: positively regulates vasoconstriction
Child terms with annotated genes: positive regulation of vascular associated smooth muscle contraction (1)
